Gene list: abnormal peripheral lymph node morphology
Species: Mus musculus (genes given as human orthologs)
Database: Harmonizome dataset MPO Gene-Phenotype Associations
Description: any structural anomaly of the lymph nodes located outside the thoracic and abdominal cavities, such as the submandibular, prescapular, axillary, inguinal and popliteal lymph nodes (Mammalian Phenotype Ontology, MP_0008463)
Link: http://www.informatics.jax.org/searches/Phat.cgi?id=MP:0008463
Set type: phenotype
Association: gene-phenotype associations from phenotyping studies of knockout mice
Measurement: association by various assays depending on phenotype

Genes (39):
- ATP2B4 (ATPase plasma membrane Ca2+ transporting 4)
- CBFB (core-binding factor subunit beta)
- CDKN1A (cyclin dependent kinase inhibitor 1A)
- CEBPB (CCAAT enhancer binding protein beta)
- CIITA (class II major histocompatibility complex transactivator)
- CTNNB1 (catenin beta 1)
- CXCL13 (C-X-C motif chemokine ligand 13)
- CXCR2 (C-X-C motif chemokine receptor 2)
- CXCR5 (C-X-C motif chemokine receptor 5)
- DCK (deoxycytidine kinase)
- DSG4 (desmoglein 4)
- GPR132 (G protein-coupled receptor 132)
- HR (HR lysine demethylase and nuclear receptor corepressor)
- IKZF1 (IKAROS family zinc finger 1)
- IL7 (interleukin 7)
- IRF2 (interferon regulatory factor 2)
- LTA (lymphotoxin alpha)
- LTB (lymphotoxin beta)
- LTBR (lymphotoxin beta receptor)
- MAP3K14 (mitogen-activated protein kinase kinase kinase 14)
- NFKB1 (nuclear factor kappa B subunit 1)
- NFKB2 (nuclear factor kappa B subunit 2)
- NOS2 (nitric oxide synthase 2)
- PELI1 (pellino E3 ubiquitin protein ligase 1)
- PIP (prolactin induced protein)
- PLCD1 (phospholipase C delta 1)
- POLB (DNA polymerase beta)
- PRKCH (protein kinase C eta)
- PTGER1 (prostaglandin E receptor 1)
- RAG1 (recombination activating 1)
- RUNX1 (RUNX family transcription factor 1)
- SELL (selectin L)
- TBXA2R (thromboxane A2 receptor)
- TCIRG1 (T cell immune regulator 1, ATPase H+ transporting V0 subunit a3)
- TNF (tumor necrosis factor)
- TNFSF11 (TNF superfamily member 11)
- TOP3B (DNA topoisomerase III beta)
- TOX (thymocyte selection associated high mobility group box)
- TRAF3IP2 (TRAF3 interacting protein 2)
